Organism: Homo sapiens
Source: Harmonizome
Gene-disease associations sourced from curated repositories, GWAS catalogues, animal models and the scientific literature

## Baff Polymorphism
Genes: ILF3, TNFSF13B

## Gil Blood Group
Genes: AQP3

## 2Q23.1 Microdeletion Syndrome
Genes: MBD5

## Familial Dermographism
Genes: ADGRE2

## Greither Disease
Genes: GJB3

## Alveolar Pyorrhea
Genes: CTSC, PON1

## Rhabdoid Meningioma
Genes: BRAF, MMP9

## Coralliform Cataract
Genes: CRYGD, GJA3

## Toxigenic E Coli
Genes: STX1A, STX2

## Aneurysm, Intracranial Berry, 1 (Disorder)
Genes: ANGPTL6, COL3A1, ELN, ENG, TGFBR3

## Heterotopia, Periventricular
Genes: ARFGEF2, DCHS1, FAT4

## Chronic Synovitis
Genes: CDH11, HLA-B, PGF, TNF

## Secretory Adrenocortical Adenoma
Genes: CYP11B1, CYP11B2

## Hydranencephaly With Renal Aplasia-Dysplasia
Genes: CEP55

## Vater Association With Macrocephaly And Ventriculomegaly
Genes: FANCB, PTEN

## Dopamine Beta Hydroxylase Deficiency
Genes: ATOX1, CYB561, DBH, NPY, TH

## Encephalomyelitis, Eastern Equine
Genes: SH2D3C

## Pilar And Trichilemmal Cysts
Genes: PCNA

## Rectal Pouch
Genes: ENO2, S100A1, S100B

## Microglial Nodules
Genes: IL16, PDGFB

## Mydriasis, Congenital
Genes: ACTA2

## Familial Renal Glucosuria
Genes: SLC2A2, SLC5A1, SLC5A2

## Deficiency Of Bisphosphoglycerate Mutase
Genes: BPGM, G6PD

## Pseudomyotonia (Finding)
Genes: ATP2A1, HINT1, SOX9

## Left Renal Agenesis
Genes: CFTR

## Acquired Hypoparathyroidism
Genes: AIRE, NUDT11

## Myopic Astigmatism
Genes: CREBZF, KIF11, PLK3, TMTC3

## Polyp Of Small Intestine
Genes: PDGFRA, SMAD4

## Dictyocaulus Infections
Genes: ADA, C6orf58, LGMN

## Vaginal Neoplasia
Genes: CDKN2A


Collection: DisGeNET Gene-Disease Associations
